Set: 20203266-TableS1b
Species: Homo sapiens
Database: Harmonizome dataset GeneSigDB Published Gene Signatures
Study: PMID:20203266
Link: http://genesigdb.org/genesigdb/signaturedetail.jsp?signatureId=20203266-TableS1b
Set type: PubMedID
Association: gene-PubMedID associations by PubMedID of publication reporting gene signature
Measurement: association by data aggregation

Genes (307):
ABCE1, ACAD10, ACTA2, ADAMDEC1, ADGRL1, ADO, AEBP2, AIFM2, AJUBA, ALOXE3, ANLN, APOC2, APP, ARAF, ARHGAP22, ARRB1, ASAP1, ATF5, ATP2C1, ATP5F1C, ATP5IF1, ATP6V1C1, AVEN, BBS9, BCCIP,
BLOC1S4, BRD3OS, BZW1, C12orf76, C1QTNF3, CACNA1D, CAMP, CARD9, CAT, CCDC43, CCDC74A, CCL23, CD4, CD96, CDC42BPA, CDH5, CDK9, CDKN3, CEL, CELA3A, CHRAC1, CIT, CKM, CLXN, CMTM8,
COX11, COX20, CSNK1A1, CT45A6, CTCF, CTDSPL, CUL2, DAPL1, DCAF6, DCTPP1, DENR, DIP2B, DMAP1, DNAAF4, DNAJB12, DTD1, DTNA, DUS4L, DUSP10, ECT2, EID2, EIF2B1, ELF1, ENPP2, ERI1,
ETS2, EXT2, FABP7, FAM171B, FAM41C, FBRSL1, FBXO32, FBXO9, FEZ2, FOXC1, FOXK1, FXR2, GCSAML, GDF11, GEMIN4, GGTA1P, GHRHR, GHRL, GLP1R, GLRA3, GMDS, GNPDA2, GNPNAT1, GPATCH2, GPR137,
GRIN2B, GTF3C5, GTF3C6, GYPC, H1-0, H2AC19, H2AC6, H2AC7, H2AZ2, H2BC12, H2BC4, H2BC6, H2BC7, HACL1, HCG18, HIVEP1, HNRNPA2B1, HNRNPDL, HOXA11, HOXA11-AS, HOXA3, HOXA6, HOXA7, HOXB2, HOXB3,
HOXB4, HOXB6, HOXB7, HOXB8, HSBP1, HSH2D, HTATSF1, ICAM2, IFFO2, IGSF10, IL12RB1, IL5RA, INPP5B, INSIG1, IQCK, IRF1, IRGM, ISOC1, ITFG2, KCNMA1, KCTD1, KIDINS220, KPNA3, KPNA4, KRT10,
KRT35, KRTCAP2, LAMA5, LGALS3BP, LINC00317, LMTK1, LRPAP1, LRRC43, LTC4S, LTF, LY6G6C, MAK16, MAMDC2, MAN1A1, MAPK8, MBOAT2, MFAP3L, MIR1-1HG, MIR1915HG, MIR503, MITF, MKI67, MOSPD1, MRPL57, MTERF4,
MTFR1, MTRR, MXD3, MYCN, NEDD4L, NEK8, NFATC3, NHSL2, NIBAN3, NIP7, NOL3, NRF1, NRP1, NUDT16L1, OLFM4, OTUD3, PCGF6, PDGFD, PEX2, PGA3, PHLDA1, PI4KB, PIP5K1B, PJA1, PKNOX1,
PLA2G2E, PLPP3, PNLIPRP1, POF1B, POLE, POLR1F, PPFIBP1, PRICKLE1, PRKD3, PRMT2IP, PRPF31, PSG3, PTGS1, PWP1, RAB1A, RAB4B, RABEP2, RASGRP3, RBKS, RCC2, RHEX, RIOX1, RPL7L1, RPP38, RPS15,
RPS16, RPS27L, RPS6KA2, RUNDC1, SAFB2, SAGE1, SBNO1, SCRN1, SDSL, SEMA4C, SERHL2, SH3GL2, SLAIN1, SLC22A14, SLC25A26, SLC25A29, SLC39A6, SLU7, SNHG20, SNTG2, SNURF, SPAG11B, SPARC, SPEN, SPHAR,
SPON2, SPR, SPRTN, SRC, SRSF3, SRSF9, SSU72, ST6GALNAC5, ST7-AS2, STK36, STOM, SUPT3H, SYNCRIP, SYS1, TAF1, TCTN1, TEX30, THAP4, TIE1, TIMCC, TMED1, TMEM65, TOM1L1, TOMM40L, TPSAB1,
TRIM46, TRIM68, TRMT10C, TSLP, TUSC1, TVP23B, UBE2D2, UBE2D4, UCHL3, UCK2, ULBP3, UPRT, USP54, UTP25, UXS1, VPS33B, VWF, WDR64, WDR82, YBEY, YDJC, ZMYND8, ZNF165, ZNF267, ZNF462,
ZNF561, ZNF57, ZNF614, ZNF625, ZNF668, ZSCAN25, ZSCAN9
